Transcription factor: MSGN1 (mesogenin 1)
Species: Homo sapiens
Database: ChEA3 tissue library, endocrine glands
Content: genes co-expressed with the factor in samples of this tissue

Co-expressed genes (300):
CDK2AP2P3, RP11-643A5.1, APOBEC1, RP4-738P15.4, RP11-793K1.1, RP11-500G9.1, C2orf69P3, OR2T12, SLX9P3, IFNA10, MRPL20P1, MESTP4, RP11-434J24.2, IL6RP1, NDUFB11P1, FAM8A2P, UGT2A3P7, GPR139, TRAPPC2P8, RP11-312B18.1, ALDH7A1P4, TRAJ59, RP11-104D21.1, EXTL2P1, ZNF736P6Y,
GU182352.4, MTND4LP16, TPMTP3, HOXA10-HOXA9, LCN1P2, RP11-1267H10.4, HSPD1P18, RP11-16F15.4, SSU72P1, OR6C5P, KRTAP9-2, RP11-325K19.3, DUX4L25, GS1-54N10.1, NDUFA5P7, OR7A18P, OR9G1, RP13-644M16.2, UBQLN1P1, RP13-177J6.4, NUP210P1, OR1A2, RP11-583F24.6, RP3-358H7.1, ARAFP3,
IGLVV-66, RP11-384D10.1, AC005357.1, CLPTM1LP1, DUSP21, IGKV3OR2-5, AP000648.3, OC90, RP11-684B20.1, RP11-321E2.11, CRPP1, NDUFA5P1, RP11-1137G4.5, RP11-285M22.2, AC011753.6, CTD-2230M5.3, OR5W2, RPL35AP22, MRPS33P3, RPL22P5, SPRR4, RP11-72M10.5, MTND4LP20, AC106901.1, BOD1P2,
RP11-767C4.1, ATP6V0E1P4, RP11-451H23.2, TRAV8-7, RP11-51L5.4, MTND1P28, AC010468.3, RP5-1068H6.1, HPRT1P3, TUBB1P1, HNRNPDLP3, AE000660.21, RPL9P15, RP11-384C12.1, RPL5P21, OR5AP1P, OR51N1P, RP11-340M11.1, AC114973.1, RP11-135M8__A.1, OR4E1, ALG1L5P, SAPCD2P2, AC236040.1, OR5AS1,
RP11-441A11.1, RP11-101E5.2, RP11-20E23.1, RP11-266I3.8, RP11-5P18.3, VN1R25P, OR6C75, RP11-265D19.7, OR4C10P, BTG3P1, OR51H2P, RP11-361A21.3, RP11-552J9.12, OR51V1, KRTAP13-1, RP11-134C1.1, UBE2Q2P8, APOOP3, RP11-43A1.1, U82671.8, RP11-118G23.4, RP11-622A1.1, RP5-1004I9.2, CH17-232I21.1, RP11-313I2.8,
CRIPTOP1, TP53TG3HP, CH17-219N22.1, RAET1M, RPS29P28, CTC-550M4.1, RP11-323C15.1, RP11-960H2.2, IGHVIII-20-2, RP3-468B3.4, AC008173.1, OR3B1P, AP000358.5, RP11-11L12.2, GRAMD4P5, DEFT1P2, RP11-1267H10.1, RP11-138A23.1, RP11-197O8.1, DUXAP2, RP11-74M13.6, RP11-224P11.1, AC092570.1, OR8U8, RP11-170L9.1,
RP11-303G3.10, CT47A11, RP11-359P18.5, AE000659.41, LL22NC03-23C6.15, MAGEA9, RP1-90J20.10, RP11-471J7.1, RP5-1077B9.5, TOMM22P2, COX6CP6, RP11-421B23.2, HIGD1AP10, AC037482.2, RP11-557C9.3, AC110620.1, COX6B1P7, AC012075.1, RP11-386B13.1, RP11-80F22.16, TSPY12P, EXOGP1, GNG5P5, RP11-362M19.1, KRTAP2-5P,
RP11-1299A16.1, RP11-248E9.4, TRAPPC2P5, RP3-357I16.1, RP11-116O11.2, PYY3, XXBAC-BPG16N22.5, OR51A2, RP11-267C16.2, PIGPP2, RPL35AP, RP11-488I4.2, KRTAP4-2, AC006133.7, CTD-2017D15.1, MRPS5P4, RP11-12K11.1, RP11-132E11.4, OR13Z3P, AC005609.2, DEFB108D, OR5AC2, PAXBP1P1, PGAM1P13, RCC2P2,
RP1-300I2.3, RP11-167H9.1, RP11-350G8.4, RP11-402G3.6, RP11-402P6.6, RP11-432M8.14, RP13-34L8.7, RP13-359K18.1, SLC2A13P1, FTLP18, CTA-21C21.1, KB-288A10.17, RP11-161P17.2, TOMM22P1, RP11-154D9.1, IGLV3-7, RPEP5, FTLP19, ABC12-47043100G14.2, ABC8-43014700C16.1, ABHD17AP7, AC005042.1, AC005626.3, AC005794.1, AC006070.12,
AC006133.3, AC006160.8, AC006328.1, AC006335.10, AC006335.6, AC006366.3, AC006390.4, AC006445.1, AC006499.9, AC006989.2, AC007115.3, AC007322.1, AC007322.5, AC007322.7, AC007742.3, AC007967.2, AC007967.4, AC008622.1, AC008641.1, AC008834.2, AC009121.1, LINC03052, AC009491.2, AC009892.2, AC009947.2,
AC009963.4, AC009969.1, AC010086.5, AC010141.6, AC010141.8, AC010154.2, AC010492.4, AC010518.2, AC010518.3, AC011380.1, AC012005.2, AC012306.2, AC012363.1, AC015818.6, AC016734.1, AC017019.1, AC018902.1, AC022210.1, AC026449.1, AC055866.1, AC063956.1, AC063956.2, AC069499.1, AC073130.2, AC078974.2,
AC087499.8, AC087651.1, AC087651.2, AC091304.1, AC092601.1, AC092628.3, AC097463.2, AC098784.1, AC103563.6, AC104581.1, AC105009.1, AC114755.2, AC126407.1, AC127391.3, AC133104.2, AC137675.1, AF196972.10, AF228730.5, AF254982.2, AL049872.1, AL133475.1, AL135842.1, AL138751.1, AL158839.1, AL162426.1
